Validated nuclear estrogen receptor alpha network
Homo sapiens, Harmonizome dataset PID Pathways

Link: http://public.ndexbio.org/#/network/58949883-6196-11e5-8ac5-06603eb7f303
Set type: pathway
Association: protein-pathway associations from curated pathways
Measurement: association by literature curation

Genes (62):
SRA1 NCOA7 ESR1 NEDD8 POU4F2 APBB1 NCOA2 MPG NDUFV3 MTA1 COL18A1 DDX54 DDX17 XBP1 POU4F1 SMAD4 LMO4 CALCOCO1 KLRC3 PRL NCOA3 NRIP1 PRDM15 HDAC4 NR0B2
CHUK HSF2 MED1 UBE2M NCOR2 BRCA1 C3 ANP32A MYC ESR2 AXIN2 SOD1 JUN CCND1 NCOA1 UBA3 GREB1 PDIA2 AP1B1 ABCA3 DSCAM PHB2 EP300 CD82 CTSD
NCOR1 TFF1 PCNA STAT5A NR0B1 TRIM59 EBAG9 LCOR SAFB CEBPB HDAC1 ATP5PF
